Endometrioid carcinoma ovary
Homo sapiens, Enrichr library DisGeNET

Set type: genes associated with a disease
Resource: https://www.disgenet.org

Genes (40):
- ERBB2 (erb-b2 receptor tyrosine kinase 2)
- FER (FER tyrosine kinase)
- ARID1A (AT-rich interaction domain 1A)
- TNK2 (tyrosine kinase non receptor 2)
- PMS2 (PMS1 homolog 2, mismatch repair system component)
- KRAS (KRas proto-oncogene, GTPase)
- MSX2 (msh homeobox 2)
- MSH2 (mutS homolog 2)
- TUBA1C (tubulin alpha 1c)
- MSH6 (mutS homolog 6)
- PIK3CD (phosphatidylinositol-4,5-bisphosphate 3-kinase catalytic subunit delta)
- HNF1B (HNF1 homeobox B)
- PTEN (phosphatase and tensin homolog)
- PLK2 (polo like kinase 2)
- MLH1 (mutL homolog 1)
- FRY (FRY microtubule binding protein)
- CDKN2B-AS1 (CDKN2B and CDKN2A antisense cis and trans regulatory RNA 1)
- HOXA10 (homeobox A10)
- PIK3CG (phosphatidylinositol-4,5-bisphosphate 3-kinase catalytic subunit gamma)
- BRCA2 (BRCA2 DNA repair associated)
- POLE (DNA polymerase epsilon, catalytic subunit)
- TERT (telomerase reverse transcriptase)
- NUAK2 (NUAK family kinase 2)
- PIK3CA (phosphatidylinositol-4,5-bisphosphate 3-kinase catalytic subunit alpha)
- MRC1 (mannose receptor C-type 1)
- RAD51B (RAD51 paralog B)
- FGFR2 (fibroblast growth factor receptor 2)
- IGFBP3 (insulin like growth factor binding protein 3)
- MAP3K6 (mitogen-activated protein kinase kinase kinase 6)
- RALY (RALY heterogeneous nuclear ribonucleoprotein)
- MAST4 (microtubule associated serine/threonine kinase family member 4)
- CCND1 (cyclin D1)
- BAX (BCL2 associated X, apoptosis regulator)
- MTX1 (metaxin 1)
- EGFR (epidermal growth factor receptor)
- KCNH1 (potassium voltage-gated channel subfamily H member 1)
- KRT8 (keratin 8)
- NEK10 (NIMA related kinase 10)
- TP53 (tumor protein p53)
- PIK3CB (phosphatidylinositol-4,5-bisphosphate 3-kinase catalytic subunit beta)
